Organism: Caenorhabditis elegans
Source: WormBase development annotations

Genes expressed at this stage: WBPaper00040986 (56):
alr-1, ama-1, attf-4, C25D7.10, C50F7.5, cdc-5L, ceh-16, ceh-21, ceh-41, ceh-43, ceh-6, cep-1, cnd-1, dhhc-10, die-1, dsl-1, egl-27, egl-5, elt-1, elt-6, eor-1, F21D5.9, fkh-4, gadr-1, ges-1,
glp-1, lin-26, lin-39, lsy-27, mab-5, madf-10, mnm-2, moe-3, myrf-2, nfyb-1, nhr-171, nhr-23, nhr-25, nhr-49, nhr-68, nhr-69, pal-1, pgp-3, pha-4, R144.3, rad-54.L2, rbm-26, saeg-2, sdz-28, sup-37,
swsn-7, tbx-8, tps-2, ttx-3, unc-130, zip-8

Life stage: 448 min post first-cleavage Ce
The time period encompassing the 448th minute post first cleavage at 20 Centigrade with respect to Sulston's lineage tree.
Identifier: WBls:0000559
Parent terms: is a occurrent; is a C. elegans life stage occurring during 1.5-fold embryo; part of 1.5-fold embryo Ce
